single-species biofilm formation on inanimate substrate
Pseudomonas aeruginosa PAO1, Gene Ontology annotations

A process in which microorganisms of the same species attach to and grow on an inanimate surface such as a rock or pipe, and produce extracellular polymers that facilitate attachment and matrix formation, resulting in an alteration in the phenotype of the organisms with respect to growth rate and gene transcription.

Identifier: GO:0044011
Parent terms: is a single-species submerged biofilm formation
Aspect: biological process
Evidence codes: IMP mutant phenotype

Genes annotated directly (3):
- clpP1: involved in, IMP PMID:22123702
- pfpI (protease PfpI): involved in, IMP PMID:22123702
- pilA (type 4 fimbrial protein PilA): involved in, IMP PMID:14507363
